Organism: Homo sapiens
Source: ChEA3 tissue library, fibroblast
Content: genes co-expressed with the factor in samples of this tissue

Co-expressed genes (300):
POLQ, BRIP1, ANLN, RBL1, KNL1, KIF11, CIP2A, WDR76, KIF14, TOP2A, TOPBP1, SMC2, ERBIN, EXO1, CENPI, ECT2, NRIP1, MELK, SUZ12, NIN, SMCHD1, STIL, SGO2, KIF18A, KIF23,
PRC1, UHMK1, SHCBP1, FIGNL1, CEP97, RRM1, ZNF367, DEPDC1, RACGAP1, RIF1, ASPM, TMPO, NUP50, PLK4, DEK, NUP155, MBNL1, CEP55, CKAP2L, ERCC6L, SPDL1, CENPL, KNTC1, BRCA2, PDS5A,
FRYL, HMGN2, AHCTF1, ZBTB38, FAM111A, DCK, NSD2, CSE1L, CEP192, CDCA2, USP1, SLF2, GSTCD, HAUS6, NCAPG, CCP110, BARD1, USP37, TCF19, DIAPH3, CENPN, UHRF1, FANCI, CEP128, ARL13B,
TOP3A, SKA1, NEIL3, MET, AURKA, STAG1, FOXN2, NEDD1, RPL21P10, PPP4R2, KIF24, MCMBP, PPTC7, KIF20B, AGPS, AC013461.1, PYROXD1, ARHGAP11A, NUF2, CENPF, SMC4, E2F8, GAS2L3, CDC27, PLEKHA2,
DMC1, SREK1, CCNA2, PI4K2B, BMAL2, PURB, SSR3, ALG10B, GEN1, SMG1, ARFGEF2, FAM91A1, RTTN, SACS, TOR1AIP2, UBA6, TPX2, DNAJC9, BIRC2, TRIP12, MPHOSPH9, RFC4, TRIP13, KIF5B, RAD51AP1,
PRKAA1, RPS10P5, SPAG5, MED13, NCAPD3, SENP1, HASPIN, KIF15, TMED8, CENPO, NUP107, MCM10, NUP153, FANCM, WDHD1, LIN7C, BCLAF1, RLIM, TAOK1, DBF4, RAD54B, GINS3, AFG2A, ATP13A3, RNF169,
XRCC2, DTL, HLTF, WAPL, STK4, SMG1P1, PRELID3B, TRPM7, CKAP5, ANKRD28, MIS18BP1, RP11-466F5.3, RBBP8, NDC80, CHD1, CLSPN, SACK1D, CBFB, SLC25A24, CDV3, KLHL15, NUSAP1, RP11-585K6.2, POLB, RP11-311D14.1,
CAB39, CEP78, AC096649.1, PRKDC, RPL38P3, RP11-742D12.1, ZFX, H2AZ2, RPL23AP91, RB1, DOCK5, CDCA8, PCNA, MASTL, LTN1, MKI67, IPO7, MYBL1, HMMR, ZNF543, GNB4, MTBP, PHF19, PBRM1, ATAD2,
MTMR12, CCNF, PRR11, RFC1, GTF2A1, NCEH1, BAAT, NUP43, DDX6, FGF2, RP11-558O12.1, RPL32P28, PUS7L, KIF18B, RP11-302F12.1, DONSON, RDX, RPRD1B, FAM111B, ERI2, ITCH, ZNF639, KNSTRN, TASOR2, RBM39,
GINS1, HMGN2P17, FBXO5, KIF4A, SLC35A2, ADAMTS6, CENPE, ZWILCH, PDE4DIPP4, HSPA13, CCT6A, THAP12, RPS18P1, NEMP1, LSM11, RP11-1415C14.4, VMA21, CDK1, RRM2, PPP6R3, RP11-275I14.2, CAMSAP2, LCOR, SP3, SCLT1,
NCAPH, GALNT4, NR1D2, UTP20, PHLPP2, DDX21, GATA2, MOB1A, LARP4, NDC1, SPCS3, ATL3, ARL6IP1, DDIAS, CCDC88A, ATR, DHX57, TLK2, KIF2C, RP11-255I10.1, CASP2, GAPDHP46, RP5-1097F14.1, ELK4, INTS2,
SLC25A40, INIP, RPL32P33, PPIAP15, HSPA8, NCAPG2, NECTIN3, BRCA1, G3BP1, USP24, ZFP91, LRRC58, GAPVD1, GTSE1, ZNF148, CTDSPL2, EIF2S1, TRIM59, ARPP19, BZW1P2, CLOCK, GPATCH11, CASP8AP2, DLGAP5, PPP4R1

Transcription factor: LIN54 (lin-54 DREAM MuvB core complex component)
